# RNF125

Organism: Homo sapiens
Source: Enrichr library Enrichr Submissions TF-Gene Coocurrence
Set type: genes that most often occur with a transcription factor in gene lists submitted by users
Resource: http://amp.pharm.mssm.edu/Enrichr

Genes (299):
ABCA1, ABLIM1, ACSL1, ADAMTS1, ADM, ADRB2, AHNAK, AHR, AKAP12, ANGPTL4, ANTXR2, ANXA1, APOE, ARID5B, ARL4C, ARRDC3, ARRDC4, ATF3, ATP1B1, AURKB, BCL3, BCL6, BHLHE40, BIRC3, BST2,
BTG1, BTG2, C3, CA2, CAMK1D, CAPG, CCL2, CCL5, CCN2, CCND1, CCND2, CD14, CD36, CD38, CD44, CD55, CD74, CD9, CDH1, CDK6, CDKN1A, CEBPD, CELSR1, CEMIP2, CHEK2,
CITED2, CLMN, COL4A1, CPA4, CPM, CTDSP2, CTSC, CTSS, CXCL10, CXCR4, CYP1B1, DAB2, DDIT4, DDR2, DEPTOR, DHRS3, DLC1, DOCK10, DPP4, DUSP1, DUSP2, DUSP4, DUSP5, DUSP6, EDNRB,
EFNA2, EGLN3, EGR1, EGR2, ELL2, ELOVL6, EMB, EMP1, ENC1, ENPP2, EPAS1, ETS1, F2R, FABP5, FADS1, FANCA, FGL2, FKBP5, FLNB, FMO4, FOS, FOSB, FOSL2, FOXO1, GADD45A,
GADD45B, GAS7, GBP2, GBP4, GCNT2, GDF15, GEM, GLIPR1, GLIPR2, GPAT3, GPNMB, GSN, HECA, HMOX1, HOOK1, HOOK2, HOPX, HPGD, HSPB1, ICAM1, ID1, ID2, ID3, IER3, IFI44,
IFIT1, IFIT2, IFIT3, IFITM1, IFITM3, IGFBP3, IL1R1, IL7R, INPP5D, INSIG1, IQGAP2, IRAK3, IRF1, IRF8, IRS2, ISG20, ITGA6, ITM2A, ITM2C, JUN, JUNB, KCTD12, KIT, KLF2, KLF4,
KLF6, KLF9, LAPTM5, LGALS1, LGALS3, LIFR, LITAF, LRIG1, MAFB, MAFF, MAP3K8, MGLL, MLF2, MME, MT2A, MTSS1, MTUS1, MYC, NABP1, NAMPT, NCOA3, NDRG1, NFIL3, NFKBIA, NFKBIZ,
NIBAN1, NR4A1, NR4A2, NRIP1, NT5E, OAS2, PAG1, PARP14, PCDHB16, PDE3B, PDE4B, PDE4D, PDK4, PDPK1, PECAM1, PFKFB3, PHLDA1, PIGU, PIK3AP1, PIK3R1, PIM1, PKN1, PLAAT3, PLAC8, PLAUR,
PLIN2, PLPP3, PMAIP1, PMEPA1, PODXL, POLR1G, PRDM1, PRG2, PRKAR2B, PRKCH, PRKCSH, PRNP, PROM1, PTGER4, PTGS2, PTP4A3, PXDN, RAB27A, RBM47, RETREG1, RGCC, RGS1, RGS16, RGS2, RHOU,
RORA, RSAD2, S100A10, S100A4, S1PR1, SAMD9L, SAMHD1, SAT1, SATB1, SELENOP, SERPINB8, SERPINB9, SERPINE1, SERPINE2, SESN3, SGK1, SGK3, SLC16A10, SLC16A6, SLC2A1, SLC2A3, SLC40A1, SLC7A11, SLC7A2, SLFN5,
SMIM29, SNTB1, SNX10, SOCS2, SOCS3, SORBS1, SORL1, SORT1, SPP1, SRGN, ST3GAL1, ST3GAL6, ST6GAL1, ST8SIA4, STAT1, STAT4, STEAP4, STK17B, STOM, SULF2, SYNE3, TENT5C, TGFBI, TGFBR2, TGFBR3,
TGM2, THBS1, TIMP1, TIMP3, TINAGL1, TMCC3, TNFAIP2, TNFAIP3, TNFRSF1B, TNFSF10, TRIB2, TSC22D3, TXNIP, UPP1, UTRN, VCAN, VIM, VSIG2, XAF1, YPEL2, ZEB2, ZFP36, ZFP36L1, ZFP36L2
